GO term: glutathione peroxidase activity
Species: Sus scrofa
Database: Gene Ontology annotations
Description: Catalysis of the reaction: 2 glutathione + H2O2 = oxidized glutathione + 2 H2O.
Identifier: GO:0004602
Parent terms: is a peroxidase activity
Aspect: molecular function
Evidence codes: EXP inferred from experiment; IBA biological aspect of ancestor; IEA electronic annotation; ISS sequence or structural similarity

Genes annotated directly (8):
- A0A287ASH7: enables, IBA
- ALOX5AP (arachidonate 5-lipoxygenase activating protein): enables, IBA
- GPX1 (glutathione peroxidase 1): enables, IEA; ISS; IBA
- GPX3 (glutathione peroxidase 3): enables, IEA; IBA
- GPX4 (glutathione peroxidase 4): enables, EXP PMID:3978121; IEA; IBA
- GPX5 (glutathione peroxidase 5): enables, IEA; IBA
- GPX6 (glutathione peroxidase 6): enables, IEA; IBA
- LTC4S (leukotriene C4 synthase): enables, IBA

Genes annotated directly: enables, IEA (10):
MGST1, MGST2, PRDX6, GPX2, GPX8, CP, CPHL1, GPX7, GSTK1, CLIC2
